Disease: scabies
Species: Caenorhabditis elegans
Database: Alliance of Genome Resources disease annotations
Description: A mite infestation that is a contagious ectoparasite skin infection caused by human itch mite Sarcoptes scabiei type hominis, which burrows into the upper layer of the skin but never below the stratum corneum causing severe itching and a rash found on the hands, folds of the wrist, elbow or knee, penis, breast, and shoulder blades.
Identifier: DOID:8295
Synonyms: infestation by Sarcoptes scabiei; infestation by Sarcoptes scabiei var hominis; sarcoptic itch; Sarcoptic Mange
Parent terms: is a mite infestation; is a Parasitic Skin Diseases
Evidence codes: IEA electronic annotation

Associated genes (3):
- ctl-1 (Catalase-2): marker via orthology, IEA based on CAT (Hsa)
- ctl-2 (Peroxisomal catalase 1): marker via orthology, IEA based on CAT (Hsa)
- ctl-3 (Catalase): marker via orthology, IEA based on CAT (Hsa)
